Structure: embryonic/larval recurrent nerve
Species: Drosophila melanogaster
Database: Alliance of Genome Resources curated wild-type expression
Description: Embryonic or larval nerve connecting the frontal ganglion to the hypocerebral and paraesophageal ganglia. It contains approximately 50 neuronal projections and is surrounded by flattened cells - probably glia.
Identifier: FBbt:00002631
Synonyms: larval RcN; larval recurrens nerve; larval RN
Parent terms: is a nerve

Genes expressed here (2):
- Dscam1 (Down syndrome cell adhesion molecule 1): (embryonic stage 17, immunohistochemistry) PMID:36454543; (embryonic stage 16, immunohistochemistry) PMID:36454543
- Ddc (Dopa decarboxylase): (third instar larval stage, immunohistochemistry) PMID:3297852
